# terminal web

Organism: Xenopus tropicalis
Source: Gene Ontology annotations
Aspect: cellular component
Evidence codes: ISS sequence or structural similarity

An actin-rich cytoskeletal network located beneath the microvilli of the apical plasma membrane of polarized epithelial cells. In addition to actin filaments, the terminal web may contain actin-binding proteins, myosin motor proteins, and intermediate filaments. The terminal web can function as a contractile structure that influences the spatial distribution of microvilli as well as the development and morphogenesis of tissues containing polarized epithelial cells.

Genes annotated directly (2):
- actn1 (actinin alpha 1): located in, ISS
- vcl (vinculin): located in, ISS

Identifier: GO:1990357
Parent terms: is a cortical actin cytoskeleton
